Organism: Mus musculus
Source: Rat Genome Database disease ontology annotations
Further genes annotated only to more specific terms: 442
Evidence codes: EXP inferred from experiment; IAGP association of genotype and phenotype; IDA direct assay; IEP expression pattern; IMP mutant phenotype; ISO sequence orthology

Genes annotated directly (204):
- Abcb1b: ISO PMID:15049514
- Esr2: ISO PMID:10414967
- Mmp9 (matrix metallopeptidase 9): ISO from CTD PMID:15060315; ISO PMID:16846501
- Ctsc: ISO PMID:12843783
- Csf2rb2: ISO PMID:7643220
- Cycs (cytochrome c, somatic): ISO from CTD PMID:11756504
- Creb1: treatment, ISO PMID:23644141
- Ccl9: EXP from CTD PMID:15829914
- Ace: ISO from CTD PMID:15534175
- Btg2: ISO PMID:7684483
- F5: ISO from CTD PMID:15534175
- Mir223: treatment, ISO PMID:31791013
- Dbh: ISO PMID:18356740
- Kdr: ISO PMID:18951929
- Itgam: ISO PMID:19019197
- Mmp14: ISO PMID:15963646
- Stat3: ISO from CTD PMID:17901229
- Rela (Rela proto-oncogene, NFKB subunit): ISO from CTD PMID:18628779
- Csf2rb: ISO PMID:7643220
- Bad: ISO PMID:18078455; ISO PMID:22843461
- Grin3a: ISO PMID:23883441
- Nos2: ISO from CTD PMID:17394460
- Ucp2: ISO from CTD PMID:17052689
- Fasl: ISO PMID:18410517
- Kcnk2 (potassium channel, subfamily K, member 2): ISO PMID:14741413
- Trp53: ISO from CTD PMID:19095966
- Vip (vasoactive intestinal polypeptide): ISO PMID:18158987
- Cd36: IMP PMID:20360550
- Nos3: ISO PMID:17600658; ISO PMID:21212863
- Pak1: ISO PMID:17997827
- Ptgs2: IMP PMID:11158633; ISO PMID:12535784; ISO from CTD PMID:15737438; 1 more
- Cxcl12: ISO PMID:18206136
- Sod1: ISO from CTD PMID:11756504
- Icam1: ISO from CTD PMID:17394460
- Rb1: ISO from CTD PMID:17901229
- Il18: ISO PMID:11807395; ISO from CTD PMID:15829914
- Clu: ISO PMID:12782389
- Irak4 (interleukin-1 receptor-associated kinase 4): ISO PMID:21925238
- Pgf: ISO PMID:16901914
- Msi1: ISO PMID:12205668
- Tjp1: ISO PMID:19712057
- Ccl20: ISO PMID:9916893
- Ctsb: ISO PMID:18404379
- Hspa8: ISO PMID:16805800
- Prkca: ISO PMID:18032736
- Nfkbia: ISO from CTD PMID:18628779
- Nes: ISO PMID:17697621
- Hspa9: ISO PMID:7629893
- Akap12: ISO PMID:21334414
- Mdk: ISO PMID:12127679
- Mmp2: ISO PMID:15963646
- Map2k1: IDA PMID:10536014; ISO from CTD PMID:17901229
- Aqp5 (aquaporin 5): ISO PMID:19616516
- Slc6a1: ISO PMID:15084665
- Casp12: ISO PMID:12598725
- Kif21b: ISO from ClinVar PMID:25741868
- Aif1: ISO PMID:18301954
- Gfra1: ISO PMID:10407114
- Sod3: IDA PMID:10833313
- Edn1: ISO PMID:8113329
- Ccr4 (C-C motif chemokine receptor 4): ISO from CTD PMID:15829914
- Tgfb1: ISO PMID:14997937
- Pcna: ISO PMID:12099899
- Epor: ISO PMID:14732457
- Hif1a: IEP PMID:17554006; ISO PMID:17101276; ISO from CTD PMID:19429140 | treatment, ISO PMID:18369388
- Ttr (transthyretin): ISO PMID:15469881
- Anxa1 (annexin A1): ISO PMID:1830327 | treatment, ISO PMID:1830327
- Jun: ISO from CTD PMID:17901229
- Il12rb1: ISO from CTD PMID:15829914
- Aqp3: ISO PMID:19616516
- Bmp6: ISO PMID:11245809
- Adamts1: ISO PMID:17073862
- Ppid: IAGP PMID:16103352
- Il6: ISO from CTD PMID:15829914
- Akap1: ISO PMID:18323779
- Ppbp: ISO PMID:26307429
- Angpt1: ISO PMID:17637706
- Dpysl2: ISO PMID:19524114
- Glud1: ISO PMID:7808037
- Ccl2 (C-C motif chemokine ligand 2): ISO from CTD PMID:15829914; ISO PMID:19260320
- Il1b: ISO from CTD PMID:15737438
- Irak1: ISO PMID:21925238
- Fas: ISO PMID:16796407
- Csf3 (colony stimulating factor 3 (granulocyte)): ISO PMID:18832793
- Asic1: ISO from CTD PMID:21307247
- Naip2: ISO PMID:9288726
- Nptxr (neuronal pentraxin receptor): ISO PMID:12242102
- Slc8a3 (solute carrier family 8 (sodium/calcium exchanger), member 3): ISO PMID:16107787
- Ppp1r15a: ISO PMID:15713259
- Gal: ISO PMID:16458372
- Adk: IEP PMID:17457365; IMP PMID:21427729
- Tnfrsf1a: ISO from CTD PMID:15829914; ISO PMID:16442237
- Pla2g4a (phospholipase A2, group IVA (cytosolic, calcium-dependent)): ISO PMID:15306117
- Akt1: ISO PMID:21596097
- Sos1: ISO PMID:26442853
- Il1rn: ISO from CTD PMID:9236716
- Serpine1: treatment, ISO PMID:27108052
- Tnfrsf1b: ISO from CTD PMID:15829914
- Il17ra: ISO from CTD PMID:15829914
- Cst3: ISO PMID:18261165
- Gp1ba (glycoprotein 1b, alpha polypeptide): exacerbates, IMP PMID:24644058
- Prkcd: ISO PMID:17350602
- Il1a: ISO from CTD PMID:15829914
- Becn1: ISO PMID:17936001; ISO PMID:19574998
- F2: ISO from CTD PMID:14753426
- Aqp8: ISO PMID:19616516
- Cast: ISO PMID:16467455
- Aqp4: ISO PMID:19616516
- Dynll1: ISO from CTD PMID:9522364
- Il6st: ISO PMID:15469886
- Ddit3: ISO PMID:15921666
- Src: ISO PMID:15854740
- Kcnk10: ISO PMID:15652517
- Ccl4: ISO from CTD PMID:15829914
- Cspg4: ISO PMID:21864831
- Oaz1: ISO PMID:19531214
- Sele: ISO from CTD PMID:17394460; ISO PMID:19107136
- Bcl2 (B cell leukemia/lymphoma 2): treatment, ISO PMID:15585409
- Mapk1: IEP PMID:15669185; ISO from CTD PMID:17901229
- Map2: ISO PMID:21948028
- Igf1: ISO PMID:16882007; ISO PMID:19332057
- Nr3c1: ISO PMID:17344647
- Drd2: ISO PMID:11474153
- Il10rb: ISO from CTD PMID:15829914
- Alox15: ISO PMID:20167207
- Lif: ISO PMID:20221422
- Casp3 (caspase 3): ISO from CTD PMID:11756504
- Ccl11: ISO from CTD PMID:15829914
- Prkacb: ISO PMID:12150772
- Ptk2b: ISO PMID:10964954
- Dusp6 (dual specificity phosphatase 6): ISO PMID:10908038
- Angpt2: ISO PMID:17494864
- Mthfr (methylenetetrahydrofolate reductase): ISO from CTD PMID:15534175
- Tnf (tumor necrosis factor): ISO from CTD PMID:15756928
- Col4a1: ISO from ClinVar PMID:17078022
- Prkaca: ISO PMID:12150772
- Atp1a2: ISO from ClinVar PMID:25741868
- Bbc3 (BCL2 binding component 3): ISO from CTD PMID:19095966
- Ptgs1 (prostaglandin-endoperoxide synthase 1): IMP PMID:11740205; ISO PMID:10867793
- Ccl3: ISO from CTD PMID:15829914
- Cebpb: ISO from CTD PMID:17394460
- Add3: ISO from CTD PMID:17901229
- Gc: ISO PMID:11239198
- Cav1: ISO PMID:16417587
- Alb: ISO from CTD PMID:16809570
- Il17a: ISO from CTD PMID:15829914; ISO PMID:16305645
- Scn5a: ISO PMID:19471098
- Oprm1: ISO PMID:16176345
- Gpx3: ISO PMID:30025402
- Nos1: ISO PMID:17451676; ISO PMID:21718970
- Chrm1: ISO from CTD PMID:18501976
- Mmp13: ISO PMID:16112096
- Slc11a2: ISO PMID:21325818
- Ywhab: ISO PMID:15902199
- Ret: ISO PMID:10407114
- Bcl2l1 (BCL2-like 1): ISO PMID:17706879; ISO PMID:22843461
- Lgals3: ISO PMID:10931529
- Mdh2: ISO PMID:6282622
- Lonp1: ISO PMID:12082077
- Diablo: ISO from CTD PMID:11756504
- Alox5: ISO PMID:20204486
- Slc8a1 (solute carrier family 8 (sodium/calcium exchanger), member 1): ISO PMID:12377375; ISO PMID:17662498; ISO PMID:22036625
- C3: ISO PMID:14561876
- Fgf1: ISO PMID:16635575; ISO PMID:19497570
- Crh: ISO PMID:8541482
- Ccl12: EXP from CTD PMID:15829914
- Cited2: ISO PMID:16434029
- Slc29a1: ISO PMID:15829178
- Proz: ISO PMID:14671240
- Nfkb1: ISO from CTD PMID:18628779
- Casp9: ISO from CTD PMID:11756504
- Slc8a2: ISO PMID:16107787
- Cat: ISO from CTD PMID:17564305; ISO PMID:21213399
- Gja1 (gap junction protein, alpha 1): ISO PMID:21718970
- Ccr5: ISO PMID:9670989
- S100b (S100 protein, beta polypeptide, neural): ISO PMID:21695352
- Apaf1: ISO PMID:17640469
- Ager: ISO PMID:12618340
- Egr1: ISO from CTD PMID:17394460
- Apex1 (apurinic/apyrimidinic endonuclease 1): ISO PMID:9030714
- Cp: ISO PMID:18273071
- Bdnf: ISO from CTD PMID:19922383
- Nox4: IEP PMID:15802177
- Plau: ISO from CTD PMID:10472989
- Ctsl: ISO PMID:18404379
- Cdk5: ISO PMID:14502288
- Fga: treatment, ISO PMID:22737923
- Mapt: ISO PMID:15353210
- Mpo: ISO from CTD PMID:19417757
- Plat: ISO from CTD PMID:10572812
- Parp1: ISO from CTD PMID:17640816
- F2r (coagulation factor II thrombin receptor): ISO PMID:14705148
- Gpx1: ISO from CTD PMID:12531513
- Th (tyrosine hydroxylase): ISO PMID:18356740
- Ptgis (prostaglandin I2 (prostacyclin) synthase): ISO PMID:16094316
- Tek: ISO PMID:11919509
- Mapk3: ISO from CTD PMID:17901229
- Cxcl10: ISO from CTD PMID:15829914; ISO PMID:17549754
- Endog: ISO PMID:18568342
- Mapk8: ISO PMID:15797868
- Hmox1: ISO PMID:16464361; ISO PMID:21276833
- Map3k7: treatment, IMP PMID:21475303
- Sod2: IAGP PMID:10212301; ISO from CTD PMID:15060315
- Casp6: ISO PMID:11311984

Shown not to apply (3):
- Nppa (natriuretic peptide type A): no association, ISO PMID:11706124
- Plat : no association, ISO PMID:16179568
- Tlr4 (toll-like receptor 4)

Disease: brain ischemia
An ischemia that is characterized by insufficient blood flow to the brain to meet metabolic demand.
Identifier: DOID:2316
Synonyms: brain ischemias; Cerebral Hypoperfusion; cerebral ischemia; Cerebral Ischemias; Ischaemic encephalopathy; ischemic encephalopathies
Parent terms: is a ischemia; is a cerebrovascular disease
Child terms with annotated genes: transient cerebral ischemia (253); brain infarction (320); Brain Hypoxia-Ischemia (105); Chronic Cerebral Hypoperfusion (18)
